# Primary hypomagnesemia with secondary hypocalcemia ORPHA:30924

Organism: Homo sapiens
Source: Enrichr library Orphanet Augmented 2021
Set type: genes associated with a disease
Resource: http://www.orphadata.org/

Genes (101):
SPIB, C5AR2, CSF3R, ZBP1, CEACAM3, CMTM2, IL5RA, MNDA, ABCC13, CLEC4E, CLEC4D, SLC24A4, PADI2, CSF2RA, SLC25A37, CR1, CA4, SLC11A1, CFLAR, CLEC9A, CEACAM1, RASGRP4, FCAR, APOBEC3A, HELB,
BTNL3, ADGRE3, CLEC7A, LOXHD1, TSPAN16, CASP5, IGSF6, ARHGAP26, MTCO3P5, AOAH, LILRA2, CSF2RBP1, FFAR2, SIGLEC8, DAPK2, TAS2R40, TLR10, STEAP4, FCRL2, CYP4F3, NLRP9P1, FCGR3B, ITGAX, HYCC2, CYB5R4,
SLC4A1, MGAM, MGAM2, P2RY13, JAML, SULT1B1, SIRPB2, NAIP, LILRA1, FPR2, CEACAM8, VNN3P, LILRA5, HRH4, CA1, FAM157A, MXD1, VSTM1, FPR1, FLT1P1, SLC26A8, PROK2, LILRA6, CXCR1, BTNL8,
ADGRE2, NIBAN3, MYO1F, SIGLEC10, PTAFR, DEFA1, NFAM1, KCNE3, KLRD1, RPS6KA5, KCNJ15, FCN1, TRPM6, CEACAM4, ADGRG3, CASP10, IL18RAP, LRRC25, CXCR2, NLRP12, MEFV, P2RY14, CLC, PADI4, CSNK1A1L,
OR10AA1P
